# protein C-terminal S-isoprenylcysteine carboxyl O-methyltransferase activity

Organism: Schizosaccharomyces pombe
Source: Gene Ontology annotations
Aspect: molecular function
Evidence codes: IBA biological aspect of ancestor; IEA electronic annotation; IMP mutant phenotype

Catalysis of the reaction: S-adenosyl-L-methionine + protein C-terminal S-farnesyl-L-cysteine = S-adenosyl-L-homocysteine + protein C-terminal S-farnesyl-L-cysteine methyl ester.

Genes annotated directly (1):
- mam4 (protein-S isoprenylcysteine O-methyltransferase Mam4): enables, IMP (has input mfm2; occurs in H minus; part of positive regulation of conjugation with cellular fusion) PMID:9032282; IMP (has input mfm1; occurs in H minus; part of positive regulation of conjugation with cellular fusion) PMID:9032282; IMP (has input mfm3; occurs in H minus; part of positive regulation of conjugation with cellular fusion) PMID:9032282; IEA; 1 more

Identifier: GO:0004671
Synonyms: protein-S-isoprenylcysteine O-methyltransferase activity
Parent terms: is a protein C-terminal carboxyl O-methyltransferase activity; is a S-adenosylmethionine-dependent methyltransferase activity
